Organism: Mus musculus
Source: Mouse Genome Informatics, Mammalian Phenotype annotations of single-gene genotypes

Genes whose perturbation gives this phenotype (1):
- Foxi3 (forkhead box I3): Foxi3<tm1.2Akg>/Foxi3<tm1.2Akg> PMID:26550799

Phenotype: abnormal otic placode morphology
any structural anomaly of two paired thickened areas of ectoderm close to the hindbrain from which the vestibular system and the auditory system develops; the otic placode invaginates into the mesenchyme adjacent to the rhombencephalon to form the otic pit
Identifier: MP:0011173
Synonyms: abnormal auditory placode morphology
Parent terms: is a abnormal craniofacial development; is a abnormal ear development
